Anoxia
Mus musculus, miEAA, miRWalk Diseases mature

microRNAs (3):
- mmu-miR-155-5p
- mmu-miR-210-3p
- mmu-miR-21a-5p
